CLDN9 (Homo sapiens): relations recorded in MSigDB transcription factor motif sets

CLDN9 has its expression controlled by JUN; MAZ; MYOD1; TCF3.